hypertrophic cardiomyopathy 20
Mus musculus, Rat Genome Database disease ontology annotations

A familial hypertrophic cardiomyopathy that has material basis in heterozygous mutation in the NEXN gene on chromosome 1p31.1.

Identifier: DOID:0110326
Synonyms: cardiomyopathy familial hypertrophic 20; CMH20
Parent terms: is a familial hypertrophic cardiomyopathy
Evidence codes: IAGP association of genotype and phenotype; ISO sequence orthology

Genes annotated directly (1):
- Nexn (nexilin): IAGP from MouseDO; ISO from OMIM; ISO from ClinVar PMID:17576681
